Organism: Drosophila melanogaster
Source: Gene Ontology annotations
Aspect: cellular component
Evidence codes: IBA biological aspect of ancestor; IDA direct assay; IEA electronic annotation; IMP mutant phenotype; ISS sequence or structural similarity; NAS non-traceable author statement

Genes annotated directly (22):
- chb (chromosome bows): located in, IDA PMID:12538517
- Klp10A (Kinesin-like protein at 10A): located in, IDA PMID:15888542; IEA
- mad2 (mad2): located in, IDA PMID:15075237
- Mis12 (Mis12): located in, NAS PMID:26911623
- Rep (Rab escort protein): located in, IDA PMID:10082978; IEA
- toc (toucan): located in, IDA PMID:11783007
- Wdr62 (WD repeat domain 62): located in, ISS
- sub (subito): located in, IMP PMID:11973304
- mars (mars): located in, IDA PMID:19174464
- CG15564 (uncharacterized protein): is active in, IBA | located in, IEA
- Nnf1a (Nnf1a): located in, NAS PMID:26911623
- nsl1 (non-specific lethal 1): located in, NAS PMID:26911623
- Nnf1b (Nnf1b): located in, NAS PMID:26911623
- Aladin (aladin): located in, IDA PMID:26246606
- Lis-1 (Lissencephaly-1): located in, IDA PMID:22764052; IEA
- CG6664 (uncharacterized protein): located in, ISS
- polo (polo): is active in, IBA | located in, IDA PMID:15572022
- cnn (centrosomin): located in, IDA PMID:19528326
- tacc (transforming acidic coiled-coil protein): is active in, IBA | located in, IDA PMID:19289792
- SA1 (Stromalin 1): located in, IDA PMID:15325074
- asp: is active in, IBA | located in, IDA PMID:15888542; IDA PMID:17412918; IEA
- mv (mauve): located in, IDA PMID:33725482; IEA

Genes annotated directly: is active in, IBA (6):
aurA, aurB, DCTN1-p150, Dred, Grip71, msps

Genes annotated directly: located in, IEA (24):
t-Grip84, Grip75, Mnat9, dgt6, Kat60, Lam, dgt2, Klp59D, kat80, Klp61F, mus101, Nup62, MAN1, Bruce, Grip128, Ote, Klp59C, Cdc14, kat-60L1, Git, Grip84, wac, Grip91, Grip163

Complexes and other annotated entities (2):
- Kinetochore MIS12 complex, Nnf1a variant: located in, NAS PMID:26911623
- Kinetochore MIS12 complex, Nnf1b variant: located in, NAS PMID:26911623

Further genes annotated to more specific terms (5):
- nudE (nudE)
- ssp2
- Cam (Calmodulin)
- mei-38 (meiotic 38)
- vih (vihar)

GO term: spindle pole
Either of the ends of a spindle, where spindle microtubules are organized; usually contains a microtubule organizing center and accessory molecules, spindle microtubules and astral microtubules.
Identifier: GO:0000922
Parent terms: is a cellular anatomical structure; part of spindle
Child terms with annotated genes: polar microtubule (2); spindle pole centrosome (5); meiotic spindle pole (3); mitotic spindle pole (3)
